# tongue morphogenesis

Organism: Homo sapiens
Source: Gene Ontology annotations
Aspect: biological process
Evidence codes: IEA electronic annotation; IMP mutant phenotype; ISS sequence or structural similarity

The process in which the anatomical structures of the tongue are generated and organized. The tongue is the movable, muscular organ on the floor of the mouth of most vertebrates, in man other mammals is the principal organ of taste, aids in the prehension of food, in swallowing, and in modifying the voice as in speech.

Genes annotated directly (4):
- CYP26B1 (cytochrome P450 family 26 subfamily B member 1): involved in, IEA
- INTU (inturned planar cell polarity protein): involved in, IMP PMID:27158779
- TBX1 (T-box transcription factor 1): involved in, ISS
- WDPCP (WD repeat containing planar cell polarity effector): involved in, IMP PMID:27158779

Further genes annotated to more specific terms (4):
SIX1, HDAC2, SIX4, HDAC1

Identifier: GO:0043587
Synonyms: lingua morphogenesis
Parent terms: is a sensory organ morphogenesis; part of tongue development
Child terms with annotated genes: fungiform papilla morphogenesis (4)
